Phenotype: absent falciform ligament
Species: Mus musculus
Database: Mouse Genome Informatics, Mammalian Phenotype annotations of single-gene genotypes
Description: missing the broad and thin, sickle-shaped peritoneal ligament that attaches the liver to the anterior body wall and is a remnant of the ventral mesentery of the fetus; normally, it is situated in an anteroposterior plane but lies obliquely so that one surface faces forward and is in contact with the peritoneum behind the right rectus abdominis and the diaphragm, while the other is directed backwards and is in contact with the left lobe of the liver
Identifier: MP:0030786
Synonyms: absent ligamentum falciforme hepatis; absent liver falciform ligament
Parent terms: is a abnormal falciform ligament morphology

Genes whose perturbation gives this phenotype (1):
- Slit3 (slit guidance ligand 3): Slit3<tm1Dor>/Slit3<tm1Dor> PMID:12702769
